# monocyte activation

Organism: Macaca mulatta
Source: Gene Ontology annotations
Aspect: biological process
Evidence codes: IEA electronic annotation; ISS sequence or structural similarity

The change in morphology and behavior of a monocyte resulting from exposure to a cytokine, chemokine, cellular ligand, or soluble factor.

Genes annotated directly (1):
- HYAL2 (hyaluronidase 2): involved in, IEA; ISS

Genes annotated directly: involved in, IEA (4):
- ADAM10 (ADAM metallopeptidase domain 10)
- ADAM9 (ADAM metallopeptidase domain 9)
- FOXP1 (forkhead box P1)
- NXPE3 (neurexophilin and PC-esterase domain family member 3)

Further genes annotated to more specific terms (1):
DYSF

Identifier: GO:0042117
Parent terms: is a myeloid leukocyte activation
Child terms with annotated genes: monocyte activation involved in immune response (1)
